Organism: Mus musculus
Source: Alliance of Genome Resources disease annotations
Evidence codes: IEA electronic annotation

Associated genes (2):
- Vps11 (VPS11, CORVET/HOPS core subunit): implicated via orthology, IEA based on vps11 (Dre)
- Kars1 (lysyl-tRNA synthetase 1): implicated via orthology, IEA based on KRS1 (Sce)

Disease: hypomyelinating leukoencephalopathy
An autosomal dominant cerebellar ataxia that is characterized by nystagmus, spasticity, and a distinct pattern of MRI abnormalities.
Identifier: DOID:0050987
Parent terms: is a autosomal dominant cerebellar ataxia; is a Leukoencephalopathies
